Set: Trehalase deficiency ORPHA:103909
Species: Homo sapiens
Database: Enrichr library Orphanet Augmented 2021
Set type: genes associated with a disease
Resource: http://www.orphadata.org/

Genes (101):
ABCA8, ACOX2, ADCY6, ADGRL4, AGT, ALDOB, AMOTL2, ANGPTL4, APBB2, ATP1B1, BCAR1, BGN, C1QTNF1, C1QTNF5, C1S, C3orf85, CAVIN1, CCN2, CLRN3, COL12A1, COL16A1, COL27A1, COL4A1, COL4A2, COL6A1,
CRYAB, DDAH1, DENND2B, DIP2C-AS1, DOCK1, DST, EGFR, EPB41L1, EPS8, F10, FABP1, FAM114A1, FARP1, FAT1, FERMT2, FKBP9, FN1, FNDC4, FZD4, GGCX, GJB1, GNA11, GNG12, HTRA1, KIAA1755,
LAMB1, LAMB2, LIFR, LMOD1, MAGI1, MAOA, MATN2, MTARC2, NAV2, NFIB, NHSL1, NNMT, NR2F2, OTC, P4HA2, PARD3B, PARVA, PCK1, PHLDB1, PLPP3, PLSCR4, PPIC, PTGR1, PTPN21, PXDC1,
S100A16, SEC16B, SEMA3B, SH3D19, SLC1A1, SLC2A2, SLC39A5, SMLR1, SPATS2L, SRPX2, STARD13, TBX3, TEAD1, TIMP3, TJP1, TLN2, TM4SF1, TM6SF2, TMEM47, TMEM82, TMEM98, TNS2, TREH, UACA, WWTR1,
YAP1
